histone H3K9 acetyltransferase activity
Candidozyma auris, Gene Ontology annotations

Catalysis of the reaction: acetyl-CoA + histone H3 L-lysine (position 9) = CoA + histone H3 N6-acetyl-L-lysine (position 9).

Identifier: GO:0043992
Synonyms: histone acetylase activity (H3-K9 specific); histone acetyltransferase activity (H3-K9 specific); histone H3-K9 acetyltransferase activity; histone lysine N-acetyltransferase activity (H3-K9 specific)
Parent terms: is a histone H3 acetyltransferase activity
Aspect: molecular function
Evidence codes: IEA electronic annotation; IMP mutant phenotype

Genes annotated directly (1):
- GCN5 (histone acetyltransferase GCN5): enables, IMP PMID:40394068; IEA
